Organism: Homo sapiens
Source: Harmonizome dataset GeneRIF Biological Term Annotations
Set type: biological term
Association: gene-biological term associations from literature-supported statements describing functions of genes
Measurement: association by literature curation

Genes (7):
DSPP, FGF2, IBSP, MSX2, PDLIM7, TNF, WNT5A

Gene list: sialoprotein
